Organism: Homo sapiens
Source: ChEA3 tissue library, circulatory
Content: genes co-expressed with the factor in samples of this tissue

Co-expressed genes (300):
OSMR, TEAD1, COL1A2, IRS1, AKT2, LGALS3BP, DENND2B, YAP1, ADAMTS2, UST, SPRED2, CLMP, ARHGEF40, FBN1, MAP1A, ARNT2, COL6A2, BAG2, LMO7, ASPH, DIPK1A, COL6A3, ALDH3B1, SIPA1L1, HSPA12A,
TEAD3, B4GALT4, PRRX1, APPL2, ALDH1L2, PPP3CB, HEG1, CYBRD1, RECK, THBS2, HLCS, GRAMD2B, TPBG, BMPR1A, DLG5, ASB1, COL6A1, HDDC2, PKD2, MBOAT2, CREB3L1, SLC4A4, TUSC3, CHPF, FAM168A,
LOXL1, LRP1, LAMC1, CLDN12, SNX33, SEMA3C, GSE1, MEIS3, MXRA8, GATA4, EPG5, EGFR, MAP9, LARP6, C6orf89, PRKG1, GLIS3, MRAS, C1QTNF1, VASN, AP3S2, DDR2, PDGFRA, B3GNT9, TLN2,
RHBDD1, C3orf18, ANKRD13A, LPAR1, SGPP1, CLIP4, EPS8, HEPH, CUX1, BRSK1, HHIPL1, PCYOX1, TMEM131, COL1A1, CCDC80, GLI2, SOWAHC, MACROH2A2, COL3A1, EVC, ARHGEF25, PCDHGC3, UMAD1, MXRA7, NEK7,
TGFBI, PID1, BACE1, CMTM4, SNAI2, CYTH3, SPEG, STBD1, TTPAL, CMKLR2, PRR16, ADAMTS1, MAML2, ITM2C, KANK2, CCDC8, ZNF558, FAT1, NFASC, PRCD, TM6SF2, VWA8, SH2D4A, SMIM10L2B, STK39,
ADAMTS12, NOTCH2, FAM8A1, NT5C1B, HDHD2, PKDCC, RP11-29H23.5, RNLS, SLC39A6, LOXL3, MYO1B, LOX, EHBP1, NDFIP2, IGF2R, DYNLL2, NFIX, ADCY7, MRC2, PRKD1, IL1R1, ARHGAP35, C22orf46P, CCDC136, FKBP9,
EMILIN1, PTPRQ, GGT7, ITGBL1, GPR135, RPSAP41, HIF1AN, CERCAM, C3, CLEC11A, DBH, NR3C1, SNX24, TMEM198, NT5C2, CA12, MR1, CCDC89, SLC13A3, PPIEL, ACOX2, MFAP5, PIK3R2, FRMPD4, FSTL1,
ZFHX4, CALD1, FKTN, HFE, SLC16A2, AMMECR1, ECM1, ARHGAP42, TTC7A, SNX30, ORMDL3, PLXNA1, ATP13A3, NBPF10, C11orf24, PCDHGB5, IGFBP6, CNTNAP1, GPR176, RTL9, KIRREL1, LGR4, FKBP10, SLC20A2, CNST,
SOCS5, CACNG7, PCBP3, COL16A1, SLC2A10, CPED1, CAP2, MAP6, VGLL3, AP4E1, RP11-266L9.6, MEIS3P1, EPB41L2, RP11-301M17.1, PCDHGA7, MFGE8, THY1, TSHZ3, DCAF6, ADAMTSL5, STXBP6, URI1, EHBP1L1, P4HA2, BCL2L2,
VSIR, SYDE1, BEND6, VDR, GFPT2, ZNF334, ARHGEF10L, IFNWP19, SPRED1, TNS3, FRS2, LANCL1, MSC, ADGRB2, PTGIS, FGF2, NPTN, PCDHGA12, ANGPT1, KDELR3, ARHGAP1, GPC1, VCAN, GATA6, SYNC,
NEO1, BEND3P1, DEPTOR, PRKCA, EBF3, TAGLN, C1orf198, FAM20B, SV2A, EPDR1, TIMP3, RAB23, MYH13, RAB31, LURAP1L, PCOLCE, RMDN1, COPZ2, CD200, SSC5D, SERTAD2, LMLN, STAMBP, PTPRS, FOXD1,
C1S, STS, CH17-472G23.1, ADD3, AGAP1, RP11-495P10.10, PREPL, MAP3K7, NXPH4, PCSK7, SDC2, MAPRE3, L3HYPDH, EPS8L2, SLC1A1, LNPK, CRMP1, HIVEP2, SSX2IP, MAP4K3, ARNT, SETD7, PCDHGA4, BICC1, PTPN13

Transcription factor: ZHX3 (zinc fingers and homeoboxes 3)
